# GO0038092 nodal signaling pathway

Organism: Rattus norvegicus
Source: miEAA, miRWalk GO mature

microRNAs (1):
rno-miR-23b-3p
